Organism: Arabidopsis thaliana
Source: Gene Ontology annotations
Aspect: molecular function
Evidence codes: IDA direct assay; IEA electronic annotation; IGI genetic interaction; ISS sequence or structural similarity

Genes annotated directly (2):
- AXS1: enables, IDA PMID:12969423; IGI with AXS2 PMID:32662159; IEA
- AXS2: enables, IGI with AXS1 PMID:32662159; ISS; IEA

GO term: UDP-D-apiose synthase activity
Catalysis of the reaction: UDP-alpha-D-glucuronate + H+ = UDP-alpha-D-apiose + CO2.
Identifier: GO:0102765
Parent terms: is a carboxy-lyase activity
